osteomalacia
Homo sapiens, Alliance of Genome Resources disease annotations

A bone remodeling disease that has material basis in a vitamin D deficiency which results in softening located in bone.

Identifier: DOID:10573
Synonyms: adult rickets
Parent terms: is a bone remodeling disease; is a rickets
Evidence codes: IEA electronic annotation

Associated genes (4):
- ALPG (alkaline phosphatase, germ cell): implicated via orthology, IEA based on PHO8 (Sce)
- ALPI (alkaline phosphatase, intestinal): implicated via orthology, IEA based on PHO8 (Sce)
- ALPP (alkaline phosphatase, placental): implicated via orthology, IEA based on PHO8 (Sce)
- ALPL (alkaline phosphatase, biomineralization associated): implicated via orthology, IEA based on PHO8 (Sce)
